Gene set: stratum
Species: Homo sapiens
Database: Harmonizome dataset GeneRIF Biological Term Annotations
Set type: biological term
Association: gene-biological term associations from literature-supported statements describing functions of genes
Measurement: association by literature curation

Genes (40):
NCAM1, CTSV, GRM2, PLA2G2F, FABP5, EMILIN2, KLK8, TSLP, ANG, KLK14, PLA2G2A, ADAMTS4, KLK5, GRIN1, CDSN, FLG, APOE, GRM3, CHRNA7, MTNR1A, SPINK5, CAT, MMP20, KLK7, KCND3,
ZBTB20, RNASE7, CTSL, KCNIP1, VDR, ASPRV1, SYN1, CST6, MMP9, ABCA12, COL18A1, MAPT, MTHFR, LYPD5, AQP3
